receptor-receptor interaction
Sus scrofa, Gene Ontology annotations

The aggregation, arrangement and bonding together of two or more different receptor complexes that individually undergo combination with a hormone, neurotransmitter, drug or intracellular messenger to form a higher level receptor complex. The formation of the higher level complex initiates a change in cell function.

Identifier: GO:0090722
Synonyms: hetero-receptor complex formation
Parent terms: is a signaling receptor binding
Aspect: molecular function
Evidence codes: IEA electronic annotation

Genes annotated directly (3):
- FGF20 (fibroblast growth factor 20): enables, IEA
- FGFR1 (fibroblast growth factor receptor 1): enables, IEA
- HTR1A (5-hydroxytryptamine receptor 1A): enables, IEA
